# disorders

Organism: Homo sapiens
Source: Harmonizome dataset Phosphosite Textmining Biological Term Annotations
Set type: biological term
Association: protein-biological term associations by occurrence of biological term in abstracts of publications describing phosphosite on protein
Measurement: association by text-mining

Genes (149):
- ABCA4 (ATP binding cassette subfamily A member 4)
- AKT1 (AKT serine/threonine kinase 1)
- AMBRA1 (autophagy and beclin 1 regulator 1)
- AMPH (amphiphysin)
- AP4E1 (adaptor related protein complex 4 subunit epsilon 1)
- ARHGEF15 (Rho guanine nucleotide exchange factor 15)
- ATF2 (activating transcription factor 2)
- ATM (ATM serine/threonine kinase)
- ATXN1 (ataxin 1)
- AXIN1 (axin 1)
- BAD (BCL2 associated agonist of cell death)
- BRAF (B-Raf proto-oncogene, serine/threonine kinase)
- BTK (Bruton tyrosine kinase)
- CALY (calcyon neuron specific vesicular protein)
- CAMK2A (calcium/calmodulin dependent protein kinase II alpha)
- CAMK2B (calcium/calmodulin dependent protein kinase II beta)
- CD300A (CD300a molecule)
- CDC27 (cell division cycle 27)
- CDC5L (cell division cycle 5 like)
- CDC73 (cell division cycle 73)
- CDK1 (cyclin dependent kinase 1)
- CEBPA (CCAAT enhancer binding protein alpha)
- CEBPB (CCAAT enhancer binding protein beta)
- CHEK2 (checkpoint kinase 2)
- CHUK (component of inhibitor of nuclear factor kappa B kinase complex)
- CORO1A (coronin 1A)
- CREB1 (cAMP responsive element binding protein 1)
- CRYAB (crystallin alpha B)
- CSF3R (colony stimulating factor 3 receptor)
- CTNNB1 (catenin beta 1)
- DCX (doublecortin)
- DISC1 (DISC1 scaffold protein)
- DIXDC1 (DIX domain containing 1)
- DNM1L (dynamin 1L)
- DPYSL2 (dihydropyrimidinase like 2)
- DRD2 (dopamine receptor D2)
- DVL2 (dishevelled segment polarity protein 2)
- EGFR (epidermal growth factor receptor)
- EIF2AK3 (eukaryotic translation initiation factor 2 alpha kinase 3)
- EIF2S1 (eukaryotic translation initiation factor 2 subunit alpha)
- EIF4EBP1 (eukaryotic translation initiation factor 4E binding protein 1)
- EPOR (erythropoietin receptor)
- EPRS1 (glutamyl-prolyl-tRNA synthetase 1)
- ERCC3 (ERCC excision repair 3, TFIIH core complex helicase subunit)
- FANCD2 (FA complementation group D2)
- FGFR3 (fibroblast growth factor receptor 3)
- FMR1 (fragile X messenger ribonucleoprotein 1)
- FOXO1 (forkhead box O1)
- GAB2 (GRB2 associated binding protein 2)
- GRIA1 (glutamate ionotropic receptor AMPA type subunit 1)
- GRIN2A (glutamate ionotropic receptor NMDA type subunit 2A)
- GRIN2B (glutamate ionotropic receptor NMDA type subunit 2B)
- GSK3A (glycogen synthase kinase 3 alpha)
- GSK3B (glycogen synthase kinase 3 beta)
- H3C1 (H3 clustered histone 1)
- HAVCR2 (hepatitis A virus cellular receptor 2)
- HDAC6 (histone deacetylase 6)
- HK2 (hexokinase 2)
- HMGCS2 (3-hydroxy-3-methylglutaryl-CoA synthase 2)
- HSF1 (heat shock transcription factor 1)
- HTT (huntingtin)
- ID2 (inhibitor of DNA binding 2)
- IKBKB (inhibitor of nuclear factor kappa B kinase subunit beta)
- IL33R (interleukin 33 receptor)
- IRF4 (interferon regulatory factor 4)
- IRS1 (insulin receptor substrate 1)
- ITPR1 (inositol 1,4,5-trisphosphate receptor type 1)
- JAK1 (Janus kinase 1)
- JAK2 (Janus kinase 2)
- JUN (Jun proto-oncogene, AP-1 transcription factor subunit)
- KALRN (kalirin RhoGEF kinase)
- KLC2 (kinesin light chain 2)
- L1CAM (L1 cell adhesion molecule)
- LAT (linker for activation of T cells)
- LCK (LCK proto-oncogene, Src family tyrosine kinase)
- LPCAT2 (lysophosphatidylcholine acyltransferase 2)
- MAOA (monoamine oxidase A)
- MAPK1 (mitogen-activated protein kinase 1)
- MAPK14 (mitogen-activated protein kinase 14)
- MAPK3 (mitogen-activated protein kinase 3)
- MAPK8 (mitogen-activated protein kinase 8)
- MAPT (microtubule associated protein tau)
- MDM2 (MDM2 proto-oncogene)
- MECP2 (methyl-CpG binding protein 2)
- MTOR (mechanistic target of rapamycin kinase)
- MYL12B (myosin light chain 12B)
- NBN (nibrin)
- NEK3 (NIMA related kinase 3)
- NEUROG2 (neurogenin 2)
- NFE2L1 (NFE2 like bZIP transcription factor 1)
- NFKBIA (NFKB inhibitor alpha)
- NOS3 (nitric oxide synthase 3)
- NR0B2 (nuclear receptor subfamily 0 group B member 2)
- NR3C1 (nuclear receptor subfamily 3 group C member 1)
- NSF (N-ethylmaleimide sensitive factor, vesicle fusing ATPase)
- NTRK1 (neurotrophic receptor tyrosine kinase 1)
- OPRK1 (opioid receptor kappa 1)
- OXSR1 (oxidative stress responsive kinase 1)
- PACS2 (phosphofurin acidic cluster sorting protein 2)
- PDE10A (phosphodiesterase 10A)
- PDE4D (phosphodiesterase 4D)
- PDPK1 (3-phosphoinositide dependent protein kinase 1)
- PEBP1 (phosphatidylethanolamine binding protein 1)
- PPP1R12A (protein phosphatase 1 regulatory subunit 12A)
- PPP1R1A (protein phosphatase 1 regulatory inhibitor subunit 1A)
- PPP1R1B (protein phosphatase 1 regulatory inhibitor subunit 1B)
- PRKAA2 (protein kinase AMP-activated catalytic subunit alpha 2)
- PRKCD (protein kinase C delta)
- PTK2 (protein tyrosine kinase 2)
- PTPN22 (protein tyrosine phosphatase non-receptor type 22)
- PTPRG (protein tyrosine phosphatase receptor type G)
- PXN (paxillin)
- RAB3IP (RAB3A interacting protein)
- RAF1 (Raf-1 proto-oncogene, serine/threonine kinase)
- RELA (RELA proto-oncogene, NF-kB subunit)
- RET (ret proto-oncogene)
- RPL13A (ribosomal protein L13a)
- RPS6 (ribosomal protein S6)
- RPS6KA1 (ribosomal protein S6 kinase A1)
- RPS6KB1 (ribosomal protein S6 kinase B1)
- SCN8A (sodium voltage-gated channel alpha subunit 8)
- SIKE1 (suppressor of IKBKE 1)
- SKAP2 (src kinase associated phosphoprotein 2)
- SLC12A2 (solute carrier family 12 member 2)
- SLC12A5 (solute carrier family 12 member 5)
- SLC4A1 (solute carrier family 4 member 1 (Diego blood group))
- SLC6A4 (solute carrier family 6 member 4)
- SLC9A1 (solute carrier family 9 member A1)
- SLC9A3 (solute carrier family 9 member A3)
- SMC1A (structural maintenance of chromosomes 1A)
- SNCA (synuclein alpha)
- SRC (SRC proto-oncogene, non-receptor tyrosine kinase)
- SREBF1 (sterol regulatory element binding transcription factor 1)
- STAT1 (signal transducer and activator of transcription 1)
- STAT3 (signal transducer and activator of transcription 3)
- STAT5A (signal transducer and activator of transcription 5A)
- STK39 (serine/threonine kinase 39)
- STMN1 (stathmin 1)
- SYN1 (synapsin I)
- SYP (synaptophysin)
- TARDBP (TAR DNA binding protein)
- TBK1 (TANK binding kinase 1)
- TH (tyrosine hydroxylase)
- TNFAIP3 (TNF alpha induced protein 3)
- TP53 (tumor protein p53)
- TRAF3IP2 (TRAF3 interacting protein 2)
- VASP (vasodilator stimulated phosphoprotein)
- WNK1 (WNK lysine deficient protein kinase 1)
- ZAP70 (zeta chain of T cell receptor associated protein kinase 70)
